Burkholderia pseudomallei K96243: curated Gene Ontology annotations
Source: UniProt-GOA
Evidence codes: EXP inferred from experiment; IDA direct assay; ISS sequence or structural similarity

L-tryptophan catabolic process (biological process, GO:0006569)
- kynB (Kynurenine formamidase): involved in, ISS
- kynA (Tryptophan 2,3-dioxygenase): involved in, ISS

glycerol metabolic process (biological process, GO:0006071)
- glpK (Glycerol kinase): involved in, ISS

symbiont-mediated disruption of host tissue (biological process, GO:0141146)
- sap1 (Surface attachment protein 1): involved in, ISS
- BPSS1860 (Surface attachment protein BPSS1860): involved in, ISS

symbiont-mediated evasion of host immune response (biological process, GO:0042783)
- BPSS0015 (Virulence factor BPSS0015): involved in, ISS

symbiont-mediated perturbation of host cell cycle progression (biological process, GO:0044071)
- cif (Protein-glutamine deamidase Cif): involved in, IDA PMID:19225106; involved in, IDA PMID:19308257

symbiont-mediated suppression of host NF-kappaB cascade (biological process, GO:0085034)
- cif: involved in, EXP PMID:29848489

symbiont-mediated suppression of host autophagy (biological process, GO:0140321)
- BPSS0015: involved in, ISS

symbiont-mediated suppression of host translation initiation (biological process, GO:0039606)
- BPSL1549 (Uncharacterized protein): involved in, EXP PMID:22817745

autophagosome membrane (cellular component, GO:0000421)
- BPSS0015: located in, ISS

cell surface (cellular component, GO:0009986)
- sap1: located in, ISS
- BPSS1860: located in, ISS

extracellular region (cellular component, GO:0005576)
- cif: located in, EXP PMID:20688984; located in, EXP PMID:19308257

host cell cytoplasm (cellular component, GO:0030430)
- BPSS1860: located in, IDA PMID:33772012

host cell nucleus (cellular component, GO:0042025)
- cif: located in, ISS; is active in, ISS

host cell surface (cellular component, GO:0044228)
- sap1: located in, ISS
- BPSS1860: located in, ISS

plasma membrane (cellular component, GO:0005886)
- BPSS1818 (Virulence factor BPSS1818): located in, ISS
- gspO (Prepilin leader peptidase/N-methyltransferase): located in, ISS

L-tryptophan 2,3-dioxygenase activity (molecular function, GO:0004833)
- kynA: enables, ISS

arylformamidase activity (molecular function, GO:0004061)
- kynB: enables, ISS

aspartic-type endopeptidase activity (molecular function, GO:0004190)
- gspO: enables, ISS

glycerol kinase activity (molecular function, GO:0004370)
- glpK: enables, ISS

heme binding (molecular function, GO:0020037)
- kynA: enables, ISS

host cell surface binding (molecular function, GO:0046812)
- sap1: enables, ISS
- BPSS1860: enables, ISS

protein homodimerization activity (molecular function, GO:0042803)
- hemF (Oxygen-dependent coproporphyrinogen-III oxidase): enables, ISS

protein-glutamine glutaminase activity (molecular function, GO:0050568)
- cif: enables, IDA (has input UniProtKB:Q15843; part of protein deamination; part of symbiont-induced defense-related programmed cell death) PMID:23175788; enables, IDA (has input UniProtKB:Q15843; part of protein deamination; part of symbiont-mediated perturbation of host cell cycle progression; negatively regulates protein polyubiquitination; negatively regulates proteasome-mediated ubiquitin-dependent protein catabolic process) PMID:20688984

toxin activity (molecular function, GO:0090729)
- cif: enables, IDA PMID:19308257; enables, IDA PMID:19225106

transaldolase activity (molecular function, GO:0004801)
- tal (Transaldolase): enables, ISS
